Granulocyte, Fetal liver
Homo sapiens, CellMarker 2.0

Cell Ontology: CL:0000094
Papers: CD116+ fetal precursors migrate to the perinatal lung and give rise to human alveolar macrophages. The Journal of experimental medicine 2022 (PMID 35019940)
Tissue: Fetal liver
Condition: normal

Marker genes (4):
- CEACAM1 (CEA cell adhesion molecule 1): experiment (PMID 35019940)
- CEACAM5 (CEA cell adhesion molecule 5): experiment (PMID 35019940)
- CEACAM6 (CEA cell adhesion molecule 6): experiment (PMID 35019940)
- CEACAM8 (CEA cell adhesion molecule 8): experiment (PMID 35019940)
